GO term: negative regulation of mononuclear cell migration
Species: Macaca mulatta
Database: Gene Ontology annotations
Description: Any process that decreases the rate, frequency or extent of mononuclear cell migration. Mononuclear cell migration is the movement of a mononuclear cell within or between different tissues and organs of the body.
Identifier: GO:0071676
Synonyms: down regulation of mononuclear cell migration; down-regulation of mononuclear cell migration; downregulation of mononuclear cell migration
Parent terms: is a negative regulation of leukocyte migration; is a regulation of mononuclear cell migration
Regulates: negatively regulates mononuclear cell migration
Child terms with annotated genes: negative regulation of monocyte chemotaxis (2); negative regulation of macrophage migration (3); negative regulation of lymphocyte migration (11); negative regulation of monocyte extravasation (1)
Aspect: biological process
Evidence codes: IEA electronic annotation

Genes annotated directly (1):
- SLIT2 (slit guidance ligand 2): involved in, IEA

Further genes annotated to more specific terms (17):
- C5 (complement C5)
- PADI2 (peptidyl arginine deiminase 2)
- DUSP1 (dual specificity phosphatase 1)
- WASL (WASP like actin nucleation promoting factor)
- EMILIN1 (elastin microfibril interfacer 1)
- LRCH1 (leucine rich repeats and calponin homology domain containing 1)
- PLCB1 (phospholipase C beta 1)
- KLRK1 (killer cell lectin like receptor K1)
- STAP1 (signal transducing adaptor family member 1)
- CCN3 (cellular communication network factor 3)
- ADTRP (androgen dependent TFPI regulating protein)
- AKT1 (AKT serine/threonine kinase 1)
- APOD (apolipoprotein D)
- MIA3 (MIA SH3 domain ER export factor 3)
- IL27RA (interleukin 27 receptor subunit alpha)
- GCSAM (germinal center associated signaling and motility)
- CD69 (CD69 molecule)
